GO0016180 snrna processing
Mus musculus, miEAA, miRWalk GO mature

microRNAs (4):
mmu-miR-340-5p mmu-miR-7b-5p mmu-miR-124-3p mmu-miR-451a
